Disease: dilated cardiomyopathy 2B
Species: Homo sapiens
Database: Alliance of Genome Resources disease annotations
Description: A dilated cardiomyopathy that has material basis in mutation in the GATAD1 gene on chromosome 7q21.
Identifier: DOID:0110441
Synonyms: CMD2B
Parent terms: is a autosomal recessive disease; is a dilated cardiomyopathy
Evidence codes: IAGP association of genotype and phenotype

Associated genes (1):
- GATAD1 (GATA zinc finger domain containing 1): implicated, IAGP
